Organism: Homo sapiens
Source: Harmonizome dataset Pathway Commons Protein-Protein Interactions
Set type: interacting protein
Association: protein-protein associations from low-throughput or high-throughput protein-protein interaction data
Measurement: association by data aggregation

Genes (112):
- ACAP1 (ArfGAP with coiled-coil, ankyrin repeat and PH domains 1)
- ACTB (actin beta)
- ACTN1 (actinin alpha 1)
- AKT1S1 (AKT1 substrate 1)
- ALDOA (aldolase, fructose-bisphosphate A)
- ALDOC (aldolase, fructose-bisphosphate C)
- AMPH (amphiphysin)
- ANGPT1 (angiopoietin 1)
- ANGPT4 (angiopoietin 4)
- AP1B1 (adaptor related protein complex 1 subunit beta 1)
- AQP3 (aquaporin 3 (Gill blood group))
- ARF1 (ARF GTPase 1)
- ARF4 (ARF GTPase 4)
- ARF6 (ARF GTPase 6)
- ARFIP2 (ARF interacting protein 2)
- ASAP1 (ArfGAP with SH3 domain, ankyrin repeat and PH domain 1)
- ATAD3A (ATPase family AAA domain containing 3A)
- ATP2A3 (ATPase sarcoplasmic/endoplasmic reticulum Ca2+ transporting 3)
- BIN1 (bridging integrator 1)
- CAV1 (caveolin 1)
- CAV2 (caveolin 2)
- CD59 (CD59 molecule (CD59 blood group))
- CDH1 (cadherin 1)
- CDK5 (cyclin dependent kinase 5)
- CEP170 (centrosomal protein 170)
- CFL1 (cofilin 1)
- CFTR (CF transmembrane conductance regulator)
- CLINT1 (clathrin interactor 1)
- CLTA (clathrin light chain A)
- CSK (C-terminal Src kinase)
- CUL3 (cullin 3)
- DAB2 (DAB adaptor protein 2)
- DEPTOR (DEP domain containing MTOR interacting protein)
- DPYSL2 (dihydropyrimidinase like 2)
- EGFR (epidermal growth factor receptor)
- EPCAM (epithelial cell adhesion molecule)
- EPS8 (EGFR pathway substrate 8, signaling adaptor)
- FCER1A (Fc epsilon receptor Ia)
- FCER1G (Fc epsilon receptor Ig)
- FLOT2 (flotillin 2)
- FTSJ1 (FtsJ RNA 2'-O-methyltransferase 1)
- FYN (FYN proto-oncogene, Src family tyrosine kinase)
- GAPDH (glyceraldehyde-3-phosphate dehydrogenase)
- GM2A (ganglioside GM2 activator)
- GNA11 (G protein subunit alpha 11)
- GNAI2 (G protein subunit alpha i2)
- GRB2 (growth factor receptor bound protein 2)
- HCLS1 (hematopoietic cell-specific Lyn substrate 1)
- HNF4A (hepatocyte nuclear factor 4 alpha)
- HSPA9 (heat shock protein family A (Hsp70) member 9)
- IGHE (immunoglobulin heavy constant epsilon)
- IL1RAPL1 (interleukin 1 receptor accessory protein like 1)
- JAK3 (Janus kinase 3)
- LCK (LCK proto-oncogene, Src family tyrosine kinase)
- LGALS4 (galectin 4)
- LPAR1 (lysophosphatidic acid receptor 1)
- LPAR2 (lysophosphatidic acid receptor 2)
- LPAR3 (lysophosphatidic acid receptor 3)
- LRRFIP2 (LRR binding FLII interacting protein 2)
- MAPK1 (mitogen-activated protein kinase 1)
- MAPK3 (mitogen-activated protein kinase 3)
- MAPKAP1 (MAPK associated protein 1)
- MLST8 (MTOR associated protein MLST8)
- MS4A2 (membrane spanning 4-domains A2)
- MS4A5 (membrane spanning 4-domains A5)
- MTOR (mechanistic target of rapamycin kinase)
- MUC13 (mucin 13, cell surface associated)
- MUC2 (mucin 2, oligomeric mucus/gel-forming)
- OPRM1 (opioid receptor mu 1)
- PEA15 (proliferation and apoptosis adaptor protein 15)
- PIP5K1A (phosphatidylinositol-4-phosphate 5-kinase type 1 alpha)
- PIP5K1B (phosphatidylinositol-4-phosphate 5-kinase type 1 beta)
- PIP5K1C (phosphatidylinositol-4-phosphate 5-kinase type 1 gamma)
- PITPNA (phosphatidylinositol transfer protein alpha)
- PLCG1 (phospholipase C gamma 1)
- PLEKHA6 (pleckstrin homology domain containing A6)
- PRKCA (protein kinase C alpha)
- PRKCB (protein kinase C beta)
- PRKCD (protein kinase C delta)
- PRKCE (protein kinase C epsilon)
- PRKCG (protein kinase C gamma)
- PRKCH (protein kinase C eta)
- PRKCI (protein kinase C iota)
- PRKCQ (protein kinase C theta)
- PRKCZ (protein kinase C zeta)
- PRKD1 (protein kinase D1)
- PRKD2 (protein kinase D2)
- PRKD3 (protein kinase D3)
- PRR5 (proline rich 5)
- RAC2 (Rac family small GTPase 2)
- RALA (RAS like proto-oncogene A)
- RALB (RAS like proto-oncogene B)
- REPS1 (RALBP1 associated Eps domain containing 1)
- RHOA (ras homolog family member A)
- RHOB (ras homolog family member B)
- RHOC (ras homolog family member C)
- RICTOR (RPTOR independent companion of MTOR complex 2)
- RPS6KB1 (ribosomal protein S6 kinase B1)
- RPTOR (regulatory associated protein of MTOR complex 1)
- SCAMP2 (secretory carrier membrane protein 2)
- SH3BGRL2 (SH3 domain binding glutamate rich protein like 2)
- SNCA (synuclein alpha)
- SNX9 (sorting nexin 9)
- SORL1 (sortilin related receptor 1)
- SOS1 (SOS Ras/Rac guanine nucleotide exchange factor 1)
- SRC (SRC proto-oncogene, non-receptor tyrosine kinase)
- STXBP1 (syntaxin binding protein 1)
- SVIL (supervillin)
- TEK (TEK receptor tyrosine kinase)
- TMOD3 (tropomodulin 3)
- TPM3 (tropomyosin 3)
- UBC (ubiquitin C)

Gene list: PLD2
phospholipase D2. The protein encoded by this gene catalyzes the hydrolysis of phosphatidylcholine to phosphatidic acid and choline. The activity of the encoded enzyme is enhanced by phosphatidylinositol 4,5-bisphosphate and ADP-ribosylation factor-1. This protein localizes to the peripheral membrane and may be involved in cytoskeletal organization, cell cycle control, transcriptional regulation, and/or regulated secretion. Two transcript variants encoding different isoforms have been found for this gene.[provided by RefSeq, Jul 2011] (NCBI Entrez Gene Database, 5338)
Link: http://www.ncbi.nlm.nih.gov/gene/5338
